# PREPL

Organism: Homo sapiens
Source: Harmonizome dataset Pathway Commons Protein-Protein Interactions
Set type: interacting protein
Association: protein-protein associations from low-throughput or high-throughput protein-protein interaction data
Measurement: association by data aggregation

prolyl endopeptidase-like. The protein encoded by this gene belongs to the prolyl oligopeptidase subfamily of serine peptidases. Mutations in this gene have been associated with hypotonia-cystinuria syndrome, also known as the 2p21 deletion syndrome. Several alternatively spliced transcript variants encoding either the same or different isoforms have been described for this gene.[provided by RefSeq, Jan 2010] (NCBI Entrez Gene Database, 9581)

Genes (234):
BICD1, TADA3, ASB2, CDC5L, KRI1, MRPL44, RPS4X, PRDX4, SMARCC2, CCAR1, FTSJ3, TAF9, ELAVL1, GOLGA4, MED13, HTATSF1, PRKDC, PES1, RPL7, TEX10, SIRT1, NCOA3, RBM25, LRRC59, RPS13,
RPS11, RPL23, ACAD11, WDR62, PTCD3, RPS6, RPF2, RPS3, SUPT3H, ACTN3, NCBP1, GSN, TADA1, ANAPC5, SMARCA5, RPL13AP3, MRPS31, SERBP1, CCDC106, TAF5L, HSPA6, GNB3, KATNAL2, DNTTIP1, CWC15,
PABPC5, RPL32, MRPS21, RPS4Y1, SYNGAP1, LRRC1, MED16, PSMD1, DLGAP4, FIP1L1, ARPC2, TOGARAM1, NAT10, RBM14, SUPT20H, GFAP, FMR1, LONP1, RMDN3, PABPC3, RPS25, RTCB, CPSF6, RPL36AL, TCOF1,
ESR2, CHM, CNOT10, FLG, MYO3B, RPS7, POFUT2, MRPS22, LYAR, GTPBP4, RBMXL2, RACK1, MIDEAS, MRPS15, RPS18, SSR1, HCFC1, PRPF31, RPS27L, MTA2, TAF15, UBC, MED4, APEH, H1-2,
MRPS2, USP22, PBRM1, TAF6L, HP1BP3, OXT, ESR1, MRPS9, DDX41, GOLGA3, RPLP0, CNOT1, RPL17, SUPT7L, RPL3L, FLNB, RPL36, SPRR1B, MYL6, SRSF5, MED14, CNN1, MRPS27, DEDD, RPS9,
ENY2, RBM43, CWC27, MYLK2, LAD1, PABPC1L, NBPF8, ACTR3, HCFC2, COPG2, CTTN, PKP3, RRBP1, AP2A1, GNL3, HSPA8, KLHL23, TADA2B, SF3A1, MED24, THOC6, MYO1C, LAS1L, WDR18, EEF1A2,
CTNNB1, MED27, ATXN7L2, USP27X, NUP205, PIK3R4, AKAP9, RPL18A, PRRC2C, RRP12, CGN, GTF3C5, NRIP1, CLASP2, MED12, HEATR4, NOP56, SMTN, CPT1A, ANKFY1, SMC1A, RPL29, GIGYF1, FAM120A, DDX3X,
MRPL45, ACTB, DDX50, NR4A1, MED1, PRDX3, VIM, MYBBP1A, GTF3C4, PELP1, KHDRBS1, GTF3C1, PRKRA, ACTN1, AVP, RPL7A, TRIM24, RPS16, RBM47, SGF29, RALY, RPL23A, COPB2, TRRAP, GNL2,
RPS26, MED17, MRPS5, SLC7A6, KIF7, COIL, ATXN7L3B, CAPN3, PROSER2, KAT2A, MED23, PRPH, DDX39A, EPB41L5, SRSF2, CDC16, GSPT1, ATXN7L3, SCN1A, CLCF1, EDC4, RBM10, SND1, ATG2A, FLNC,
RPS24, SIPA1L2, BRD8, LARP1, SMN2, SIN3A, HR, AASDHPPT, SF3B3

Link: http://www.ncbi.nlm.nih.gov/gene/9581
